Organism: Drosophila melanogaster
Source: Alliance of Genome Resources disease annotations
Evidence codes: IEA electronic annotation

Associated genes (25):
- blw (bellwether): marker via orthology, IEA based on ATP5F1A (Hsa)
- btl (breathless): marker via orthology, IEA based on Fgfr1 (Rno)
- Cdk5 (Cyclin-dependent kinase 5): marker via orthology, IEA based on Cdk5 (Rno)
- CrebB (Cyclic-AMP response element binding protein B): implicated via orthology, IEA based on Creb1 (Rno)
- eIF4E1 (eukaryotic translation initiation factor 4E1): marker via orthology, IEA based on Eif4e (Rno)
- eIF4E3 (eukaryotic translation initiation factor 4E3): marker via orthology, IEA based on Eif4e (Rno)
- eIF4E4 (eukaryotic translation initiation factor 4E4): marker via orthology, IEA based on Eif4e (Rno)
- eIF4E5 (eukaryotic translation initiation factor 4E5): marker via orthology, IEA based on Eif4e (Rno)
- eIF4E6 (eukaryotic translation initiation factor 4E6): marker via orthology, IEA based on Eif4e (Rno)
- eIF4E7 (eukaryotic translation initiation factor 4E7): marker via orthology, IEA based on Eif4e (Rno)
- Gclm (Glutamate-cysteine ligase modifier subunit): implicated via orthology, IEA based on GCLM (Hsa)
- gskt (gasket): implicated via orthology, IEA based on Gsk3b (Rno)
- Hsc70-1 (Heat shock protein 70 cognate 1): implicated via orthology, IEA based on HSPA1A (Hsa)
- htl (heartless): marker via orthology, IEA based on Fgfr1 (Rno)
- InR (Insulin-like receptor): implicated via orthology, IEA based on IGF1R (Hsa)
- mTor (mechanistic Target of rapamycin): marker via orthology, IEA based on Mtor (Rno)
- Nmdar1 (NMDA receptor 1): marker via orthology, IEA based on GRIN1 (Hsa)
- Nmdar2 (NMDA receptor 2): marker via orthology, IEA based on GRIN2A (Hsa); IEA based on GRIN2B (Hsa)
- p53 (p53): marker via orthology, IEA based on Tp53 (Rno)
- Pvr (PDGF- and VEGF-receptor related): marker via orthology, IEA based on Flt1 (Rno)
- rl (rolled): marker via orthology, IEA based on Mapk1 (Rno)
- RpS6 (Ribosomal protein S6): marker via orthology, IEA based on Rps6 (Rno)
- sgg (shaggy): implicated via orthology, IEA based on Gsk3b (Rno)
- SREBP (Sterol regulatory element binding protein): implicated via orthology, IEA based on SREBF2 (Hsa)
- tau (tau): implicated via orthology, IEA based on Mapt (Rno)

Further genes annotated to more specific terms (2):
HtrA2, N

Disease: vascular dementia
A dementia that involves impairments in cognitive function caused by problems in blood vessels that feed the brain.
Identifier: DOID:8725
Synonyms: acute onset vascular dementia; Arteriosclerotic Dementia; arteriosclerotic dementias; Binswanger's Disease; Binswanger's Encephalopathy; Binswanger Disease
Parent terms: is a dementia; is a intracranial arteriosclerosis; is a cerebrovascular disease; is a Leukoencephalopathies
Child terms with annotated genes: CADASIL (2)
